GO term: dol-P-Man:Man(7)GlcNAc(2)-PP-Dol alpha-1,6-mannosyltransferase activity
Species: Dictyostelium discoideum
Database: Gene Ontology annotations
Description: Catalysis of the reaction: an alpha-D-Man-(1->2)-alpha-D-Man-(1->2)-alpha-D-Man-(1->3)-[alpha-D-Man-(1->2)-alpha-D-Man-(1->3)-alpha-D-Man-(1->6)]-beta-D-Man-(1->4)-beta-D-GlcNAc-(1->4)-alpha-D-GlcNAc-diphospho-di-trans,poly-cis-dolichol + a di-trans,poly-cis-dolichyl beta-D-mannosyl phosphate = an alpha-D-Man-(1->2)-alpha-D-Man-(1->2)-alpha-D-Man-(1->3)-[alpha-D-Man-(1->2)-alpha-D-Man-(1->3)-[alpha-D-Man-(1->6)]-alpha-D-Man-(1->6)]-beta-D-Man-(1->4)-beta-D-GlcNAc-(1->4)-alpha-D-GlcNAc-diphospho-di-trans,poly-cis-dolichol + a di-trans,poly-cis-dolichyl phosphate + H+.
Identifier: GO:0052917
Synonyms: dolichyl-P-mannose:Man(7)GlcNAc(2)-PP-dolichyl mannosyltransferase activity; dolichyl-pyrophosphate Man7GlcNAc2 alpha-1,6-mannosyltransferase activity
Parent terms: is a alpha-1,6-mannosyltransferase activity; is a GlcNAc(2)-PP-Dol mannosyltransferase activity
Aspect: molecular function
Evidence codes: IEA electronic annotation

Genes annotated directly (1):
- alg12 (dolichyl-phosphate-mannose alpha-1,6-mannosyltransferase): enables, IEA
